Gene set: MP:0002920 decreased paired-pulse facilitation
Species: Mus musculus
Database: Enrichr library MGI Mammalian Phenotype 2017
Set type: genes associated with a phenotype

Genes (17):
- Atxn1 (ataxin 1)
- Camk2a (calcium/calmodulin-dependent protein kinase II alpha)
- Chrm1 (cholinergic receptor, muscarinic 1, CNS)
- Fbxl20 (F-box and leucine-rich repeat protein 20)
- Grik2 (glutamate receptor, ionotropic, kainate 2 (beta 2))
- Grik3 (glutamate receptor, ionotropic, kainate 3)
- Htr1a (5-hydroxytryptamine (serotonin) receptor 1A)
- Lynx1 (Ly6/neurotoxin 1)
- Mapk9 (mitogen-activated protein kinase 9)
- Pfn2 (profilin 2)
- Rims1 (regulating synaptic membrane exocytosis 1)
- Rnf112 (ring finger protein 112)
- Rock2 (Rho-associated coiled-coil containing protein kinase 2)
- Sct (secretin)
- Snap25 (synaptosomal-associated protein 25)
- Uchl1 (ubiquitin carboxy-terminal hydrolase L1)
- Usp14 (ubiquitin specific peptidase 14)
